# tRNA 5'-end processing

Organism: Danio rerio
Source: Gene Ontology annotations
Aspect: biological process
Evidence codes: IEA electronic annotation

The process in which the 5' end of a pre-tRNA molecule is converted to that of a mature tRNA.

Genes annotated directly (1):
- thg1l (tRNA-histidine guanylyltransferase 1-like): involved in, IEA

Further genes annotated to more specific terms (8):
- rpp25b (ribonuclease P/MRP subunit p25, b)
- prorp (protein only RNase P catalytic subunit)
- rpp38 (ribonuclease P/MRP 38 subunit)
- trmt10c (tRNA methyltransferase 10C, mitochondrial RNase P subunit)
- pop5 (POP5 homolog, ribonuclease P/MRP subunit)
- rpp14 (ribonuclease P/MRP 14 subunit)
- pop1 (POP1 homolog, ribonuclease P/MRP subunit)
- rpp25a (ribonuclease P/MRP subunit p25, a)

Identifier: GO:0099116
Synonyms: tRNA 5' processing
Parent terms: is a RNA 5'-end processing; is a tRNA processing
Child terms with annotated genes: tRNA 5'-leader removal (7); mitochondrial tRNA 5'-end processing (2)
